Organism: Homo sapiens
Source: DisGeNET, curated associations
Class: Neoplastic Process

Associated genes (12):
- AKT1 (AKT serine/threonine kinase 1): score 0.30; CTD; 1 papers
- ALAD (aminolevulinate dehydratase): score 0.30; CTD; 1 papers
- CST3 (cystatin C): score 0.30; CTD; 1 papers
- CSTB (cystatin B): score 0.30; CTD; 1 papers
- CTSL (cathepsin L): score 0.30; CTD; 1 papers
- HES1 (hes family bHLH transcription factor 1): score 0.30; CTD; 1 papers
- NF2 (NF2, moesin-ezrin-radixin like (MERLIN) tumor suppressor): score 0.30; CTD; 1 papers
- PGR (progesterone receptor): score 0.30; CTD; 3 papers
- PTEN (phosphatase and tensin homolog): score 0.30; CTD; 1 papers
- SMO (smoothened, frizzled class receptor): score 0.30; CTD; 1 papers
- MLLT10 (MLLT10 histone lysine methyltransferase DOT1L cofactor): score 0.30; CTD; 1 papers
- BAP1 (BRCA1 associated deubiquitinase 1): score 0.30; CTD; 1 papers

Disease: Hemangiopericytic Meningioma
UMLS: C0334610
